SERPINH1 messenger RNA (SERPINH1 mRNA)
Therapeutic Target Database, clinical trial target

Gene: SERPINH1
Synonyms: 47 kDa heat shock protein; Arsenic-transactivated protein 3; AsTP3; Cell proliferation-inducing gene 14 protein; Collagen-binding protein; Colligin; Rheumatoid arthritis-related antigen RA-A47
Class: mRNA target
Function: Binds specifically to collagen. Could be involved as a chaperone in the biosynthetic pathway of collagen.

Drugs by highest clinical status
Phase 2: BMS-986263
